# abnormal tail pigmentation

Organism: Mus musculus
Source: Mouse Genome Informatics, Mammalian Phenotype annotations of single-gene genotypes

anomaly in the coloration of the tail due to changes in the amount, shape, or distribution of cells producing pigment

Genes whose perturbation gives this phenotype (12):
- Myo5a (myosin VA): Myo5a<d-nBtlr>/Myo5a<d-nBtlr>; Myo5a<d-n2Btlr>/Myo5a<d-n2Btlr>
- gdn (golden): gdn/gdn PMID:3164745
- Recql4 (RecQ protein-like 4): Recql4<tm1Glu>/Recql4<tm1Glu> PMID:15703196
- Ednrb (endothelin receptor type B): Ednrb<s>/Ednrb<s>
- bhv4: bhv4/?
- Myo10 (myosin X): Myo10<m1J>/Myo10<m1J>
- Bswt (belly spot with white toes): Bswt/Bswt<+> PMID:18629060
- Ttc7 (tetratricopeptide repeat domain 7): Ttc7<fsn-Jic>/Ttc7<fsn-Jic> PMID:16093647
- Adamts9 (ADAM metallopeptidase with thrombospondin type 1 motif 9): Adamts9<Mhdaund3>/Adamts9<+>; Adamts9<Mhdaund4>/Adamts9<+> PMID:29781574; Adamts9<Mhdaund3>/Adamts9<+> PMID:29781574; 1 more
- Rgsc444: Rgsc444/Rgsc444<+>
- wn (white nose): wn<J>/wn<J>
- blnt: blnt/blnt

Further genes annotated to more specific terms (60):
- Rgsc755
- Rgsc767
- Ap3b1 (adaptor-related protein complex 3, beta 1 subunit)
- Krt2 (keratin 2)
- Rad50 (RAD50 double strand break repair protein)
- Mhdadsk6
- Rgsc525
- Gena100
- Trp53 (transformation related protein 53)
- Rgsc990
- Lyst (lysosomal trafficking regulator)
- Pax3 (paired box 3)
- Gnaq (guanine nucleotide binding protein, alpha q polypeptide)
- Rgsc662
- skc15
- Skc43
- Krt76 (keratin 76)
- Bloc1s3 (biogenesis of lysosomal organelles complex-1, subunit 3)
- Nf1 (neurofibromin 1)
- Hps5 (HPS5, biogenesis of lysosomal organelles complex 2 subunit 2)
- Rps19 (ribosomal protein S19)
- Kitl (kit ligand)
- Rgsc1520
- Rgsc510
- oda
- anem
- chtl
- Cal7
- Rack1 (receptor for activated C kinase 1)
- Acd (adrenocortical dysplasia)
- Mysm1 (myb-like, SWIRM and MPN domains 1)
- Rgsc736
- uwl
- Rgsc398
- Cbl (Cbl proto-oncogene)
- Sox10 (SRY (sex determining region Y)-box 10)
- Aebp2 (AE binding protein 2)
- Mc1r (melanocortin 1 receptor)
- Rgsc1091
- Gsfwt
- Gna11 (guanine nucleotide binding protein, alpha 11)
- Rgsc713
- dj
- Fscn1 (fascin actin-bundling protein 1)
- Rgsc394
- Mcoln3 (mucolipin 3)
- Rps20 (ribosomal protein S20)
- Rgsc803
- Mitf (melanogenesis associated transcription factor)
- Tpcn2 (two pore segment channel 2)
- Mhdasco7
- Rgsc269
- Oca2 (oculocutaneous albinism II)
- Pfas (phosphoribosylformylglycinamidine synthase (FGAR amidotransferase))
- Dock7 (dedicator of cytokinesis 7)
- Kit (Kit proto-oncogene receptor tyrosine kinase)
- Hps1 (HPS1, biogenesis of lysosomal organelles complex 3 subunit 1)
- Hcfc1 (host cell factor C1)
- Rpl27a (ribosomal protein L27A)
- Rgsc320

Identifier: MP:0005174
Synonyms: tail pigmentation abnormalities
Parent terms: is a abnormal skin pigmentation; is a abnormal tail morphology
Child terms with annotated genes: non-pigmented tail tip (24); increased tail pigmentation (14); decreased tail pigmentation (28)
